Organism: Homo sapiens
Source: LncTarD

Negatively regulated targets (2):
- miR-650: Oral squamous cell carcinoma, sponge, cell proliferation(+);cell migration(+);cell invasion(+);apoptosis process(-); PMID 34859625
- PTBP1 (polypyrimidine tract binding protein 1): Urinary bladder cancer, transcriptional regulation, cell proliferation(+);cell migration(+);epithelial to mesenchymal transition(+); PMID 31304601

Regulator (lncRNA or gene): HCG22 (HLA complex group 22)
